# cellular glucose homeostasis (GO:0001678)

Organism: Danio rerio
Source: FishEnrichr library GO Biological Process GeneRIF Predicted zscore
Set type: genes predicted for the term from their co-expression with genes already linked to it

Genes (74):
ewsr1a, plod1a, vdac2, rock2a, vclb, gpc4, alcamb, itgb1a, top2a, ybx1, yap1, col4a5, cavin1b, cad, dusp6, wnk1b, sox9a, cers2b, wls, gas6, myh9a, fzd2, rab11a, sdc2, gli2b,
wnt5b, pard6gb, plxnb2a.1, rpl5a, krt8, heatr1, cav1, gal, erbb2, cdon, vangl2, ism1, ajuba, csnk1da, rgs4, col18a1a, iars1, paics, ephb4b, atr, mcc, dtnba, pals1a, ldb3a, tp53bp2a,
egr2b, prkar1aa, cemip2, myh10, epha4a, myo1cb, panx1a, ndel1b, dlc, amotl2a, net1, lamb1a, gdf6a, tfap2a, atp2a1, zeb1b, smyd1b, jam3b, prpf8, myo18ab, dld, inppl1a, col4a6, cdh2
